Organism: Rattus norvegicus
Source: Gene Ontology annotations
Aspect: biological process
Evidence codes: ISO sequence orthology

Genes annotated directly (1):
- Trdn (triadin): involved in, ISO

GO term: positive regulation of cell communication by electrical coupling involved in cardiac conduction
Any process that activates or increases the frequency, rate or extent of cell communication by electrical coupling involved in cardiac conduction.
Identifier: GO:1901846
Synonyms: up regulation of cell communication by electrical coupling involved in cardiac conduction; up-regulation of cell communication by electrical coupling involved in cardiac conduction; upregulation of cell communication by electrical coupling involved in cardiac conduction
Parent terms: is a positive regulation of cell communication by electrical coupling; is a regulation of cell communication by electrical coupling involved in cardiac conduction
Regulates: positively regulates cell communication by electrical coupling involved in cardiac conduction
